Organism: Homo sapiens
Source: Harmonizome dataset Rummagene Transcription Factor Associations 2026
Set type: transcription factor
Association: gene-transcription factor associations from automated text-mining of biomedical literature
Measurement: association by text-mining

Genes (14):
BCHE, NEDD9, DEFA1, S100A12, DEFA3, PRTFDC1, BCL10, PTPN12, TM7SF3, ZNF827, ROBO2, DEFA1B, DNAAF10, C1orf54

Gene set: PMC11481653-mmc33.pdf-140-SOX4_SOX4
Study: PMC11481653
